proteasome core complex, beta-subunit complex (GO:0019774)
Mus musculus, miEAA, GO Annotations indirect mature

microRNAs (26):
mmu-miR-324-3p, mmu-miR-3082-5p, mmu-miR-298-5p, mmu-miR-3085-3p, mmu-miR-24-3p, mmu-miR-10a-5p, mmu-miR-1896, mmu-miR-335-3p, mmu-miR-3470b, mmu-miR-3471, mmu-miR-3087-3p, mmu-miR-129-2-3p, mmu-miR-5125, mmu-miR-3089-5p, mmu-miR-370-3p, mmu-miR-3064-5p, mmu-miR-3106-5p, mmu-miR-5113, mmu-miR-3092-3p, mmu-miR-709, mmu-miR-125a-3p, mmu-miR-706, mmu-miR-129-1-3p, mmu-miR-339-5p, mmu-miR-10b-5p,
mmu-miR-1195
